xylan 1,4-beta-xylosidase activity
Aspergillus nidulans FGSC A4, Gene Ontology annotations

Catalysis of the hydrolysis of (1->4)-beta-D-xylans so as to remove successive D-xylose residues from the non-reducing termini.

Identifier: GO:0009044
Parent terms: is a xylanase activity
Aspect: molecular function
Evidence codes: IBA biological aspect of ancestor; IDA direct assay; IEA electronic annotation

Genes annotated directly (2):
- bxlB (protein bxlB): enables, IDA PMID:16844780; IDA PMID:21215963; IBA; IEA
- xlnD (beta-xylosidase XylA): enables, IDA PMID:16844780; IBA; IEA
